Organism: Mus musculus
Source: Gene Ontology annotations
Aspect: biological process
Evidence codes: IEA electronic annotation; ISO sequence orthology; ISS sequence or structural similarity

Genes annotated directly (4):
- Rasl2-9 (RAS-like, family 2, locus 9): involved in, ISO
- 1700009N14Rik (RIKEN cDNA 1700009N14 gene): involved in, ISO
- Snupn (snurportin 1): involved in, IEA
- Ran (RAN, member RAS oncogene family): involved in, ISS; IEA; ISO

GO term: snRNA import into nucleus
The directed movement of snRNA, small nuclear ribonucleic acid into the nucleus.
Identifier: GO:0061015
Parent terms: is a RNA import into nucleus; is a snRNA transport
